Disease: developmental and epileptic encephalopathy 46
Species: Homo sapiens
Database: Rat Genome Database disease ontology annotations
Description: A developmental and epileptic encephalopathy characterized by onset in the first months or years of life of intractable seizures, global developmental delay, failure to thrive, hypotonia, hyperreflexia, and variably impaired intellectual development that has material basis in heterozygous mutation in the GRIN2D gene on chromosome 19q13.
Identifier: DOID:0080456
Synonyms: DEE46; early infantile epileptic encephalopathy 46; EIEE46; GRIN2D-RELATED CONDITION
Parent terms: is a early infantile epileptic encephalopathy; is a autosomal dominant disease; is a developmental and epileptic encephalopathy
Evidence codes: IAGP association of genotype and phenotype; ISS sequence or structural similarity

Genes annotated directly (1):
- GRIN2D (glutamate ionotropic receptor NMDA type subunit 2D): IAGP from ClinVar; IAGP from OMIM; IAGP from ClinVar PMID:25741868; 2 more
